# cone-rod dystrophy 20

Organism: Homo sapiens
Source: Alliance of Genome Resources disease annotations
Evidence codes: IAGP association of genotype and phenotype

A cone-rod dystrophy that has material basis in homozygous or compound heterozygous mutation in the POC1B gene on chromosome 12q21.

Associated genes (1):
- POC1B (POC1 centriolar protein B): implicated, IAGP

Identifier: DOID:0111026
Synonyms: CORD 20; CORD20; POC1B-RELATED CONDITION; POC1B-RELATED DISORDERS
Parent terms: is a cone-rod dystrophy; is a retinitis pigmentosa
